Organism: Mus musculus
Source: MSigDB 2026.2.Mm, GO cellular component

Members (82):
Aaas Ahctf1 Bicd2 Cetn2 Cetn3 Chmp1a Chmp1b Chmp2a Chmp2b Chmp3 Chmp4b Chmp4c Chmp5 Chmp6 Chmp7 Eif5a Eny2 Gle1 Gm49336 Kpna4 Kpnb1 Lbr Mad1l1 Mad2l1 Mcm3ap
Mvp Ndc1 Nup107 Nup133 Nup153 Nup155 Nup160 Nup188 Nup205 Nup210 Nup210l Nup214 Nup35 Nup37 Nup42 Nup43 Nup50 Nup54 Nup62 Nup62cl Nup85 Nup88 Nup93 Nup98 Nutf2
Nxf1 Nxf2 Nxf3 Nxt1 Nxt2 Parp11 Pcid2 Pom121 Pom121l2 Rae1 Ran Ranbp1 Ranbp17 Ranbp2 Ranbp3 Ranbp3l Rangap1 Rasl2-9 Sec13 Seh1l Senp2 Snupn Tnks Tpr Ube2i
Vps4a Vps4b Xpc Xpo4 Xpo7 Xpot Zc3hc1

Gene set: GOCC_NUCLEAR_PORE
nuclear pore
Exact source: GO:0005643
